Organism: Mus musculus
Source: Enrichr library MGI Mammalian Phenotype Level 4 2024
Set type: genes associated with a phenotype
Resource: http://www.informatics.jax.org/

Genes (9):
Dmp1, Postn, Dspp, Csf1, Col1a1, Ostm1, Ssu2, Alpl, Wnt10a

Set: Abnormal Dentin Mineralization MP:0030451
